Organism: Homo sapiens
Source: DGIdb

Targets (7):
- SMN1 (survival of motor neuron 1, telomeric): DTC
- PKM (pyruvate kinase M1/2): DTC
- TP53 (tumor protein p53): DTC
- SMN2 (survival of motor neuron 2, centromeric): DTC
- NPC1 (NPC intracellular cholesterol transporter 1): DTC
- RAB9A (RAB9A, member RAS oncogene family): DTC
- ATAD5 (ATPase family AAA domain containing 5): DTC

Compound: DNDI1417195
